Disease: EVEN-plus syndrome
Species: Homo sapiens
Database: Orphanet rare diseases and associated genes
Description: A rare genetic multiple congenital anomalies/dysmorphic syndrome characterized by epiphyseal and vertebral dysplasia and abnormalities of the external ears (severe microtia or anotia) and the nose (hypoplastic nose with bifid tip, triangular nares, or anteverted nares). Additional variable findings include short stature, localized aplasia cutis, hypodontia, synophrys, agenesis of the corpus callosum, and cardiac, gastrointestinal, and/or urogenital malformations, among others. Psychomotor development may be delayed.
Identifier: ORPHA:496751
Parent terms: is a Syndromic anorectal malformation; is a Spondyloepiphyseal dysplasia and spondyloepimetaphyseal dysplasia; is a Multiple congenital anomalies/dysmorphic syndrome without intellectual disability; is a Genetic multiple congenital anomalies/dysmorphic syndrome without intellectual disability

Associated genes (1):
- HSPA9 (heat shock protein family A (Hsp70) member 9): disease-causing germline mutation(s), PMID:26598328 PMID:10424819
